Disease: enterocele
Species: Saccharomyces cerevisiae S288C
Database: Alliance of Genome Resources disease annotations
Description: A prolapse of female genital organ that is characterized by the descent of a peritoneal sac containing small bowel into the rectovagnial space causing a bulge in the posterior vaginal wall.
Identifier: DOID:1283
Synonyms: hernia; hernias
Parent terms: is a prolapse of female genital organ; is a rectal disease; is a Anatomical Pathological Conditions
Child terms with annotated genes: Diaphragmatic Hernia (19)
Evidence codes: IEA electronic annotation

Associated genes (1):
- PRO2 (glutamate-5-semialdehyde dehydrogenase): implicated via orthology, IEA based on ALDH18A1 (Hsa)

Further genes annotated to more specific terms (19):
- ALD2 (aldehyde dehydrogenase (NAD(+)) ALD2)
- ALD3 (aldehyde dehydrogenase (NAD(+)) ALD3)
- ALD4 (aldehyde dehydrogenase (NADP(+)) ALD4)
- ALD5 (aldehyde dehydrogenase (NAD(P)(+)) ALD5)
- ALD6 (aldehyde dehydrogenase (NADP(+)) ALD6)
- BUD32 (serine/threonine protein kinase BUD32)
- CCC2 (Cu(2+)-transporting P-type ATPase CCC2)
- CGI121 (Cgi121p)
- GAT1 (Gat1p)
- GZF3 (Gzf3p)
- KAE1 (tRNA N6-adenosine threonylcarbamoyltransferase)
- NUP133 (Nup133p)
- NUP84 (Nup84p)
- PCC1 (chromatin DNA-binding EKC/KEOPS complex subunit PCC1)
- SAC6 (fimbrin)
- SOD1 (superoxide dismutase SOD1)
- SOD2 (superoxide dismutase SOD2)
- SUA5 (threonylcarbamoyladenylate synthase)
- TRM82 (Trm82p)
